Gene list: Tamoxifen Metabolism WP691
Species: Homo sapiens
Database: Enrichr library WikiPathway 2023 Human
Set type: genes taking part in a curated pathway
Resource: https://www.wikipathways.org/

Genes (23):
- CYP1A2 (cytochrome P450 family 1 subfamily A member 2)
- CYP2D6 (cytochrome P450 family 2 subfamily D member 6 (gene/pseudogene))
- UGT2B7 (UDP glucuronosyltransferase family 2 member B7)
- CYP3A5 (cytochrome P450 family 3 subfamily A member 5)
- LOC107987479 (cytochrome P450 2D6)
- SULT1A1 (sulfotransferase family 1A member 1)
- FMO1 (flavin containing dimethylaniline monoxygenase 1)
- CYP2C8 (cytochrome P450 family 2 subfamily C member 8)
- CYP2A6 (cytochrome P450 family 2 subfamily A member 6)
- LOC107987478 (cytochrome P450 2D6-like)
- SULT2A1 (sulfotransferase family 2A member 1)
- CYP2C19 (cytochrome P450 family 2 subfamily C member 19)
- UGT2B15 (UDP glucuronosyltransferase family 2 member B15)
- UGT1A8 (UDP glucuronosyltransferase family 1 member A8)
- CYP1A1 (cytochrome P450 family 1 subfamily A member 1)
- SULT1E1 (sulfotransferase family 1E member 1)
- CYP2C9 (cytochrome P450 family 2 subfamily C member 9)
- UGT1A10 (UDP glucuronosyltransferase family 1 member A10)
- FMO3 (flavin containing dimethylaniline monoxygenase 3)
- CYP1B1 (cytochrome P450 family 1 subfamily B member 1)
- UGT1A4 (UDP glucuronosyltransferase family 1 member A4)
- CYP3A4 (cytochrome P450 family 3 subfamily A member 4)
- CYP2E1 (cytochrome P450 family 2 subfamily E member 1)
